MP_SHORT_ESTROUS_CYCLE
Mus musculus, MSigDB 2026.2.Mm, Mammalian Phenotype Ontology

decrease in the length of the estrous cycle

Exact source: MP:0009007

Members (5):
Cbs, Gnrh1, Gpr3, Nos3, Prl
